Organism: Homo sapiens
Source: miEAA, NPInter mature

microRNAs (60):
hsa-miR-1324, hsa-miR-141-3p, hsa-miR-23a-3p, hsa-miR-144-3p, hsa-miR-548l, hsa-miR-935, hsa-miR-128-3p, hsa-miR-216a-3p, hsa-miR-26b-3p, hsa-miR-30b-3p, hsa-miR-127-3p, hsa-miR-27a-3p, hsa-miR-512-3p, hsa-miR-377-3p, hsa-miR-194-5p, hsa-miR-30e-3p, hsa-miR-603, hsa-miR-490-3p, hsa-miR-323a-3p, hsa-miR-200a-3p, hsa-miR-4323, hsa-miR-619-3p, hsa-miR-640, hsa-miR-30d-3p, hsa-miR-200b-3p,
hsa-miR-221-3p, hsa-miR-130a-3p, hsa-miR-30c-1-3p, hsa-miR-1271-5p, hsa-miR-382-3p, hsa-miR-3163, hsa-miR-590-3p, hsa-miR-369-3p, hsa-miR-23b-3p, hsa-miR-222-3p, hsa-miR-3136-5p, hsa-miR-524-3p, hsa-miR-1297, hsa-miR-3681-3p, hsa-miR-643, hsa-miR-655-3p, hsa-miR-3120-3p, hsa-miR-30a-3p, hsa-miR-145-3p, hsa-miR-298, hsa-miR-513c-5p, hsa-miR-770-5p, hsa-miR-4465, hsa-miR-520d-3p, hsa-miR-26a-2-3p,
hsa-miR-302a-3p, hsa-miR-105-3p, hsa-miR-181d-5p, hsa-miR-342-3p, hsa-miR-23c, hsa-miR-181a-3p, hsa-miR-625-3p, hsa-miR-588, hsa-miR-3185, hsa-miR-217-5p

microRNA set: CNR1
